Organism: Homo sapiens
Source: Harmonizome dataset GeneRIF Biological Term Annotations
Set type: biological term
Association: gene-biological term associations from literature-supported statements describing functions of genes
Measurement: association by literature curation

Genes (701):
ABCA3, ABCB1, ABCC1, ABCC4, ABCD2, ABCG2, ABCG5, ABCG8, ABL1, ACE, ACE2, ACHE, ACKR3, ACTN4, ADA, ADAMTS4, ADAMTS5, ADH1B, ADIPOQ, ADIPOR1, ADIPOR2, ADM, ADM2, ADORA3, ADRA1A,
ADRB1, ADRB2, ADRB3, AFP, AGER, AGT, AGTR1, AGTR2, AHRR, AHSG, AK1, AKAP10, AKR1B10, AKT1, AKT2, ALAD, ALB, ALDH2, ALDH5A1, ALOX12, ALOX5, ALPL, AMH, AMY1A, ANGPT1,
ANGPT2, ANGPTL1, ANKK1, APC, APOA1, APOA5, APOB, APOBEC3D, APOBEC3F, APOBEC3G, APOC3, APOE, APP, AQP1, AQP7, AQP9, AR, ARMS2, ARRB1, ARVCF, ATG16L1, ATM, ATP1A1, ATP2A2, ATP2B1,
ATP7B, ATXN2, ATXN3, AURKA, AVP, AVPR1A, AVPR2, AXL, B2M, BAK1, BAX, BCHE, BCL2L1, BCR, BDKRB1, BDKRB2, BDNF, BECN1, BGLAP, BIRC5, BIRC7, BMI1, BMP15, BMP2, BMP7,
BMPR2, BRAF, BRCA1, BRCA2, BRS3, BSG, C1QTNF1, C3, CACNA1A, CACNA1S, CACNB4, CALCA, CASP1, CASP8AP2, CASR, CCL11, CCL2, CCL3, CCN2, CCN5, CCNA1, CCR5, CD14, CD163, CD177,
CD1D, CD226, CD24, CD274, CD33, CD34, CD4, CD40LG, CD44, CD86, CDA, CDH1, CDKN1B, CDKN2A, CEACAM6, CEBPB, CERS1, CETP, CFH, CFTR, CGA, CGB3, CHEK2, CHGA, CHI3L1,
CHIT1, CHRNA4, CHRNA5, CHRNB2, CHRNB4, CHRNE, CKMT1B, CLCN2, CLDN14, CLDN18, CLDN4, CMA1, CNR1, CNTNAP2, COL18A1, COL1A1, COMT, CP, CRH, CRHR1, CRNN, CRP, CSF2, CSF3, CST3,
CTLA4, CTNNB1, CTSK, CXCL10, CXCL12, CXCL13, CXCL8, CXCR3, CXCR4, CYCS, CYP19A1, CYP1A1, CYP1A2, CYP1B1, CYP21A2, CYP27B1, CYP2A6, CYP2B6, CYP2C19, CYP2C9, CYP2D6, CYP2E1, CYP3A4, CYP3A5, CYP3A7,
DBH, DCN, DEFB4A, DIABLO, DIO2, DISC1, DMD, DNAJB11, DNM2, DNMT3A, DNMT3L, DNPEP, DPP4, DRD2, DRD4, DUOX2, DYRK1A, E2F1, EDN1, EDNRA, EDNRB, EGF, EGFR, EGLN1, EIF2AK2,
ELAVL1, ENDOG, ENO2, EPO, ERBB2, ERCC2, ERG, ERRFI1, ESR1, ESR2, ETV4, EVI5, F11R, F13A1, F2, F2RL2, F3, F5, F7, F8, FABP4, FAS, FASLG, FCER2, FCGR2A,
FCGR2B, FCGR3A, FGF23, FGF9, FGFR1, FGFR2, FLG, FLNA, FLT1, FMR1, FOLR1, FOXO3, FOXO4, FOXP3, FRAT2, FTL, FTMT, FTO, FZD4, GC, GCK, GDF15, GDF9, GGT2P, GH1,
GHR, GHRHR, GHRL, GIPR, GJB2, GLB1, GLI1, GLP1R, GLS, GNRH1, GP1BA, GPA33, GPER1, GPX3, GPX4, GRIN2B, GRK2, GRN, GSK3B, GSTM1, GSTP1, GSTT1, GUCY1A2, GYPC, H2AX,
HBA1, HBB, HDC, HFE, HGF, HIF1A, HIF1AN, HLA-A, HLA-DMB, HLA-DQA1, HLA-DQB1, HLA-DRB1, HLA-DRB4, HLA-G, HMGB1, HMGCR, HMOX1, HNF1A, HNF1B, HNRNPA2B1, HNRNPK, HNRNPL, HOGA1, HOXA9, HOXB2,
HOXB4, HRAS, HSD17B1, HSF1, HSP90AA1, HSPA4, HSPD1, HTR1A, HTR2A, HTR2C, HTRA1, ICA1, ICAM1, IDH1, IDO1, IER3, IFIH1, IFITM1, IFN1@, IFNA1, IFNA2, IFNG, IFNL3, IGF1, IGF1R,
IGF2, IGFBP1, IGFBP3, IGFBP5, IGFBP6, IL10, IL12B, IL15, IL17A, IL17F, IL18, IL19, IL1A, IL1B, IL1RN, IL4, IL6, IL6R, IL7R, INHA, INS, INSR, IRF1, IRF3, IRF7,
IRS1, ISL1, ITGA2, ITGA2B, ITGA4, ITGAM, ITGAV, ITGAX, ITGB1, ITGB2, ITGB3, JAK2, JAK3, KCNH2, KCNJ11, KCNK3, KCNMB1, KCNQ1, KDM1A, KHSRP, KIF20A, KIF6, KIT, KLF2, KLK3,
KNG1, KRAS, KRT20, LCN2, LDLR, LEP, LEPQTL1, LILRA3, LPAR1, LRP1, LRRK2, LTA, LYVE1, MAOA, MAP3K8, MAPK1, MAPK14, MAPK3, MAPT, MBL2, MBL3P, MC1R, MC3R, MC4R, MDK,
MECP2, MEF2C, MET, MGMT, MIR145, MIR199A1, MIR21, MIR2861, MIR328, MIR451A, MIR519C, MITF, MLH1, MME, MMP1, MMP12, MMP2, MMP3, MMP8, MMP9, MPG, MPHOSPH9, MPO, MS4A1, MSH2,
MSTN, MT-CO3, MT2A, MTAP, MTHFR, MTOR, MUC1, MUC16, MUC3A, MUC5AC, MUC6, MUTYH, MX1, MYC, MYD88, MYH2, MYH7, MYOC, MYOT, NBN, NCAM1, NCF2, NCR1, NFE2L2, NFKB1,
NGF, NHEJ1, NOS1, NOS2, NOS3, NOX5, NPPB, NPPC, NPR2, NPY, NR3C1, NR3C2, NTRK2, OGG1, OPRK1, OPRM1, ORAI1, OSM, OXT, OXTR, P2RX7, P2RY12, PAK1, PARP1, PAWR,
PBOV1, PCNA, PCYOX1, PDIA2, PEAR1, PECAM1, PER3, PGC, PGF, PHLPP1, PIK3CA, PITX2, PLAGL2, PLAU, PLAUR, PLIN1, PLK1, PMCH, PMS2, PNP, PNPLA3, PON1, PPARA, PPARG, PPARGC1A,
PRDM1, PRDM16, PRF1, PRH1, PRKCA, PRKDC, PRKN, PRNP, PROC, PRTN3, PSEN1, PSMB8, PTEN, PTGER2, PTGES, PTGIS, PTGS1, PTGS2, PTH, PTH1R, PTK2, QDPR, RAC1, RARB, RBP4,
RECQL4, RELA, REN, RET, REV1, RFC1, RGS2, RGS7, RGS9, RIGI, RMRP, RNASE2, ROBO3, RRM2, RRP9, RUNX1, RUNX2, RYR1, S100A2, S100B, SCARB1, SCN5A, SDC1, SELP, SERPINA1,
SERPINA6, SERPINE1, SFTPB, SGK1, SI, SLC16A1, SLC16A4, SLC18A1, SLC18A2, SLC29A1, SLC2A1, SLC2A2, SLC2A3, SLC37A4, SLC40A1, SLC4A1, SLC6A2, SLC6A3, SLC6A4, SLC6A6, SLC7A1, SLC9A1, SLPI, SMC3, SMN1,
SNCA, SOCS1, SOD1, SOD2, SOST, SPARC, SPAST, SPP1, SRD5A1, SREBF1, SSTR1, SSTR2, SSTR5, ST3GAL1, ST6GAL1, STARD4, STAT1, STAT3, STAT5B, STIM1, STK11, STMN1, STX1A, SULT1E1, SULT2A1,
TAFAZZIN, TARDBP, TBP, TCF7L2, TEK, TERT, TF, TFAP2C, TG, TGFB1, TGFBR1, TGFBR2, THBS1, THRSP, TIMP2, TLR2, TLR3, TLR4, TLR7, TLR8, TLX1, TMEM121, TNC, TNF, TNFRSF10A,
TNFRSF10B, TNFRSF10C, TNFRSF10D, TNFRSF11B, TNFRSF1A, TNFRSF1B, TNFRSF8, TNFSF11, TNNI3, TNNT2, TNS1, TNS2, TNS3, TNS4, TP53, TP53AIP1, TP63, TPMT, TRPV1, TSC1, TSC2, TSPO, TTR, TYMP, TYMS,
UCP1, UCP2, UGT1A1, UGT1A9, ULBP3, UMOD, UNC5B, UPK3A, VCL, VEGFA, VHL, VIM, VKORC1, VTCN1, VWF, WFIKKN2, WNK1, WT1, XIST, XRCC1, XRCC3, XRCC4, XRCC5, ZBTB16, ZEB2,
ZFP36

Gene set: greater
